cardiac chamber formation
Macaca mulatta, Gene Ontology annotations

The developmental process pertaining to the initial formation of a cardiac chamber from unspecified parts. A cardiac chamber is an enclosed cavity within the heart.

Identifier: GO:0003207
Synonyms: heart chamber formation
Parent terms: is a anatomical structure formation involved in morphogenesis; part of cardiac chamber morphogenesis
Child terms with annotated genes: cardiac atrium formation (2); cardiac ventricle formation (4)
Aspect: biological process
Evidence codes: IEA electronic annotation

Genes annotated directly (2):
- EDNRA (endothelin receptor type A): involved in, IEA
- NOTCH1 (notch receptor 1): involved in, IEA

Further genes annotated to more specific terms (5):
BMP2, MESP1, TBX5, HAND2, HAND1
